PMC4636226-pone.0141171.s004.xls-Genes UP mRNA-Unnamed 12
Homo sapiens, Enrichr library Rummagene signatures

Study: PMC4636226
Set type: gene sets mined from supplementary tables of open-access papers
Resource: https://rummagene.com/

Labelled up (1248):
SNX14, ATP6V0E2, SLC39A1, POLR2E, NDUFB1, PIM1, ABCF2, CCT6A, IFIT3, NT5DC1, SFT2D1, ACTL6A, CIAO2A, CLIC3, COX6B1, RUVBL2, NDUFS6, ARPC5, TYMP, CCT5, MRPL57, KARS1, UBE2L6, PLEK, IFITM2,
FERMT3, BDH1, PRPS2, RTCB, HLA-DRB5, SNRPD2, THOC3, HSPB1, APOBEC3G, EIF3J, GRK6, SF3B3, COX5A, GIMAP6, NDUFA2, EIF2S2, NDUFB2, LIPA, RAB5B, SCP2, PRDX4, MRPL37, PCMT1, TTC38, NNT,
NPTN, ADTRP, TOR2A, FKBP5, ABRACL, YIF1A, CDK2AP2, RHOT1, MAP2K1, RPA2, NDUFAF8, ZNHIT1, SLX9, IGSF8, PSMC4, LAMP2, NARS1, CARS1, UNC93B1, PSMB10, CASP1, CRLS1, PAM16, ERGIC1, UBASH3A,
CCDC90B, POLD2, TRANK1, IARS2, CALHM6, NAPRT, CCDC85B, GSTP1, ADGRG1, NUDC, EXOSC5, SERINC3, CD8B2, ETFA, KLHDC3, RPA3, UROD, IQGAP1, HIKESHI, DACT1, TAGAP, HTATSF1, INTS8, GPS1, SEPTIN1,
RMND5B, SH3BP5, NABP2, SLC40A1, MICOS10, AIFM1, SNX1, TATDN1, LY6E, RBIS, ARL5A, AKR1A1, NCKAP1L, ATP5F1C, PSMC5, PSMG1, SOCS2, OAS3, SHISA5, MVP, TRADD, CINP, UBXN1, HMOX2, GRN,
CLPP, CD3G, GLYR1, ATP5F1EP2, EIF4EBP2, PDLIM1, ATP1A1, SRSF5, STYX, VAT1, CHCHD1, RGS19, TPD52, PRDX5, ZMAT5, GALNT2, PEF1, MED16, TMED3, FARSA, RAB10, ANTKMT, ELP5, PYGO2, AP2B1,
RNF187, TTC1, CITED4, LBH, UBL7, IFIT1, GRHPR, DCAF11, PTPN18, SMS, MRPS6, ELP3, SLAMF7, BRK1, SNX3, GGCT, BZW2, TMEM14B, FKBP1C, COA6, ENO3, EBPL, PREB, HNRNPA2B1, APOL1,
COA5, DPY30, LSM4, TAPBPL, ACAA2, GYS1, LMAN1, MITD1, SLC39A8, VPS72, CBR1, PRKAG1, DNAJC10, DENR, MAT2B, IPO7, CNN2, PUS1, IPO4, ETS1, CIAO1, IFI27L2, NMRAL1, ARL1, RBX1,
DEF6, ELANE, SAMM50, FBXO6, TMEM59, LYPLA2, ISY1-RAB43, SEC11A, AAGAB, EIF2AK2, CSK, LSM6, MFSD1, APOBEC3D, NSMCE1, IRF8, MRPL20, TMEM147, ATIC, CTSZ, LAMTOR2, UBR7, UBQLN2, ABI3, RTL8A,
APBA2, OSTF1, FH, MRPL14, MAN1C1, RDH11, KLRG1, BBS2, HLA-DRB1, CFL1, PPA2, COMMD6, OXNAD1, FGFR1OP2, ATP5MK, HSPA8, PTPRC, ALDOC, PLGRKT, GSDMD, MRPL48, HIGD1A, GNG5B, PARP1, DNPH1,
TOR3A, EIF3I, ARL6IP5, KLRC4-KLRK1, PNP, PIGY, STARD5, ATOX1, NDUFB10, VAMP8, CBX1, RAB29, ACAT1, DUT, NUTF2, RTN3, MTERF1, DDX19A, CD320, KIAA2013, GABARAPL2, NKG7, UGP2, VPS35, PPA1,
RGS14, DRC2, COQ9, SIT1, HACL2, PFKP, ANAPC11, CNOT11, FDPS, PSMD2, DPH2, TWF2, HSD17B4, DPM3, NADK, LDHB, TSLIG1, IDH2, BEX3, ATP6V1D, STARD3NL, PGLS, TMEM42, CDK4, FCRL3,
FLYWCH2, MARK2, AARS1, PLPBP, GPX1, NPDC1, TXNL1, FCGR3B, SKP1, ACSL5, PRF1, TADA3, BIN1, NOLC1, MCM3, NAALADL1, TAF12, ME2, CAD, MAL, PDE6D, IL24, FKBP1A, DUSP23, CYB5A,
ZNF787, GHITM, ZNF585B, GSR, DDX60, TALDO1, PITPNB, ATP5MC1, TNFSF10, SLC50A1, ISOC2, SNX17, MPHOSPH6, IFI27L1, UQCRC1, STT3A, DDX41, COA8, RAB24, OAZ1, UQCRHL, ENY2, MRPS34, DMAC1, CD3E,
EIF2S1, TRMT2A, SUCLG1, COMMD4, SELL, HLA-DRB3, SARS1, PDCD10, SPCS1, ARPC3, FCRL5, ELAVL1, TMSB10, GATD3, FKBP3, SCFD1, SH2D3C, HCLS1, MTCH2, MPO, SYNGR2, MYG1, ORC3, CCT7, CTSG,
SUZ12, TOMM6, EBNA1BP2, LBR, CFDP1, COPB2, TRPV2, SNAPIN, DAD1, SPOUT1, TSPAN31, ROMO1, HADHB, SLC46A3, IFITM3, MAPK1, TM7SF3, ATP5MF, NDUFAF2, ATP5PF, CEACAM21, RNASEH2C, FGR, SKIC8, GPR171,
BABAM1, LRRC61, PFN1, A1BG, NMI, ASH2L, TMEM106C, LY75, CD79B, GSTO1, RPS24, XPO1, RTL8B, CENPK, CIAPIN1, ATPAF1, ZNF706, LDLRAP1, RPL26, UQCRH, CAPZB, CAPG, ENO1, BORCS7, LPXN,
PPT1, REEP5, CYB561A3, NME2P1, TMEM14C, LGALS9, ACSS1, DRAP1, LAMP3, ISG15, DTYMK, NELFB, XRCC5, TARS1, TM2D1, SAE1, APOBEC3F, HLA-DRB4, COA3, ADA, LYZ, PRMT5, HLA-DRA, SLA2, PPP2R3C,
TMEM126B, CHMP5, ETFB, OAS1, S100A9, SP110, HSD17B12, EBAG9, SPRYD3, MT1X, MSRB1, HDHD2, CKS1B, SDHAF3, GIMAP1, WBP1L, TXNDC15, PDLIM2, PGAM5, SP140L, HACD4, NDUFA12, CERS4, RAVER1, MDH1,
TRAPPC3, DARS1, APOBEC3B, ZNF524, GZMA, TMEM69, DDTL, CD63, NGLY1, MOCS2, EPRS1, SNX32, IFNGR2, MGAT1, RALBP1, SELENOH, CAPZA1, SRM, RTF2, IRF7, GPX7, HSPD1, ARPC4, GOT2, PRPSAP1,
PCK2, DHRS4L2, SPACDR, MRPL34, PRDM1, TAX1BP3, CCT3, COPS7B, JKAMP, TRAPPC5, ECHS1, PPID, MSL3, PPP2CB, CYP4V2, KDELR1, RPS6KA1, BLCAP, ANAPC7, IRF2, FLI1, SIRT2, GHDC, TPM3, CALCOCO2,
MRPL11, APMAP, CSTB, TMX1, XRN2, PRELID1, STAT2, PRKDC, PRKACB, EFTUD2, JPT1, PCED1B, RAC2, PRR5, TXNDC12, WDR83OS, CD82, CLNS1A, LY9, GNG5, SHISAL2A, UCP2, NHERF1, PCMTD1, NUDT22,
PDIA6, MGMT, SPON2, PRR13, VPS35L, POLR2F, EFR3A, TIGIT, SNF8, LAP3, APOBEC3H, TMEM208, RBM14, BCL2, PTGES2, PKM, PDIA4, RASAL3, RPS27L, TMEM230, RPP25L, STN1, FAAP20, MYCBP, HERC6,
HNRNPH3, VTI1B, ORMDL2, HAX1, EPSTI1, AAMP, ATF1, ISY1, NME1, PPP1R14B, PEA15, HEMK1, MEA1, EGLN2, LPCAT1, THOC6, HDHD5, YIF1B, TRIM35, SPCS2, AKR7L, FCF1, DHRS4L1, SMIM20, ZSWIM7,
ZDHHC2, PFKL, HDDC3, THEM4, TNFSF8, TIMM8B, TBCA, KRTCAP2, COX7A2L, CCDC97, ICMT, CHCHD10, IFI44, BCL2L13, HDAC2, RPL26L1, REPIN1, TMEM35B, TMEM218, DNASE2, SDF2L1, NDUFS7, QTRT1, CHTF8, UNC50,
ECI2, ARPC1B, RNF181, ITGB1BP1, MRPL18, MCTS1, HEXB, LCP1, TMEM258, IMMP1L, RALB, ANP32CP, MAGED2, ANXA6, SUPT20H, CFP, PTEN, ICAM2, CTNNBL1, NPM3, SLC38A10, PPP2R5D, PAICS, AZI2, GNPDA1,
PARP16, MRPL12, YARS1, ANP32A, NDFIP1, DHRS7, COPS6, GALM, DCK, S100A8, VAMP5, VPS36, WRNIP1, ST6GAL1, RIGI, PRMT1, NEK9, TNFAIP8, COQ4, GCDH, DCAF13, RTL8C, ABHD17A, DTX3L, DYNLRB1,
WDR1, NEDD8, CMPK2, SLC35A4, PMVK, LASP1, RPA1, BANF1, CTSS, CREBL2, PTPA, TXN2, TMEM14DP, TRMT112, UBE2V2, SLC39A3, NUDT5, UTP6, MAPKAPK3, RNASEH2B, EIF4A2, LCMT1, AHSA1, ECH1, USO1,
PPM1G, CANX, PPIE, CASP5, VMP1, TMED9, CDCA7L, IPCEF1, BID, PHF11, AHCY, OAZ2, MDFIC, NUDCD2, SLC25A11, RUFY1, DDB1, NSA2, NEK7, TOP2B, ANXA4, DEXI, VPS26C, STMN1, PGD,
HCST, PTGER2, TMEM141, TMCO1, SH3YL1, SHMT2, NSFL1C, GIMAP4, CYC1, TRPT1, XAF1, HDGFL2, PSMD13, IFI44L, ANXA2R, KLRD1, NCAPD2, EFCAB14, POLR2L, CD3D, SDHC, TIMM13, CD7, TRAP1, KCNAB2,
NME2, ARNT, APEX1, PRR5L, PIGP, ARRDC3, SNAPC5, MTIF3, RNF31, CORO1A, TFCP2, NDUFB6, MYL6, DYNLL1, GZMB, GART, PRUNE1, CAP1, SERF2, AHCYL1, CD244, CKLF, TMEM250, ADSL, AP1M1,
OAS2, PSMA6, DHPS, GBP3, CHMP2A, UBA3, MRPS5, MRPS31, MAPK14, DYNC1I2, CD8A, RPN1, ANAPC16, TRAF3IP3, SLC66A3, MRPS33, WDR77, IFI35, CNPY3, RCC1, RECQL, ACP5, SSBP1, SAMD3, SDHD,
LGALS9B, NOP10, CNDP2, TPST2, PSMG4, CYFIP2, POLR2G, PYCARD, DPH5, LPAR6, GSK3A, PSME3IP1, PACSIN2, BCL2L12, FN3KRP, PLSCR1, HPS3, UQCRC2, CD8B, PDHA1, MX2, CYBC1, SELPLG, ITGB7, M6PR,
UQCC2, PSD4, VSIR, COMT, ADD3, H2BC13, FCGR3A, AIDA, HDDC2, PPIL3, LSM10, SUGT1, SOAT1, MPV17, P2RX5, LY75-CD302, DNAJA3, STK26, TCEAL8, HIGD2A, LBHD1, CALM3, CD27, FIBP, ATP5F1E,
IFI27, SNURF, PRDX1, PHB1, MTHFS, KYAT3, CCDC107, ERI3, RAB4B, PAFAH1B3, STX4, SQOR, TSPAN3, DCTPP1, SUSD3, QSOX1, PDCD5, PSMD1, TMEM160, GNPAT, SRI, MRPS25, GMPR2, ARL2, MIF,
NAA38, AGAP2, TIMMDC1, SSNA1, ZNF512, YBEY, RPS17, ALDH18A1, NDUFA7, ITM2A, AGFG2, KLRK1, PARP9, NT5C3A, GPI, MRPL51, PSMD4, LRPPRC, HENMT1, FCER1G, SLC35B2, MRPL24, TEX264, ICE2, TMOD3,
RBM14-RBM4, CERS2, GDI2, DHRS4, BATF, COPZ1, RANGRF, MX1, STAT1, PITPNA, GABARAP, NUP42, PRMT2, CAT, MPI, TMEM256, APEH, PRTN3, STK16, CTSC, ABRAXAS1, HPF1, MYL12A, MYB, MT2A,
S100B, ITPA, RSAD2, PSMA7, AGTRAP, PLEKHB1, WASHC3, GLRX, UBE2E1, SIRPG, NDUFB3, SMIM30, PDAP1, PHPT1, CCT8, SKA2, RSAD1, APOL2, ARMC6, POLD4, COPS5, CDIPT, KIAA0040, FBXL8, STRADB,
GANAB, CHST2, SIGMAR1, COMMD8, VPS16, CISH, NDUFAF3, ING4, HIGD2B, CPNE1, ALOX5AP, SLAMF6, HVCN1, CYB5R1, NDUFA8, NHP2, NME4, HINT2, COASY, HELZ2, DUSP1, ATP6V0E1, XRCC1, IFIT1B, RNF167,
AK2, PDCD6, IL10RB, PRDX3, EXOC5, ALG8, MYL12B, SAMHD1, NUDCD3, TRAPPC1, SP140, TRAFD1, MTG2, NUDT2, SERPINB1, COA4, CHST12, COX6C, VCL, FKBP2, CYB5B, HBE1, FARSB, GCSAM, DDT,
CMC1, DAPK3, SETX, TOB1, CCDC32, NDUFS8, SYTL3, RUVBL1, NAXE, NUDT1, OCIAD1, ATP5PB, HAUS4, SLC71A2, PSMA5, TPD52L2, BST2, UQCR10, PRPSAP2, S100A11, EXOSC1, CUEDC2, TZMP1, NME1-NME2, TMEM101,
CLPTM1L, PPP4C, NIT2, DPM2, RBCK1, TMEM14EP, ATP6V1F, CDC26, GIMAP5, RINL, USP18, COPA, ESYT1, ADAM10, PIK3AP1, PTPRCAP, ERGIC2, CTSD, TSEN15, PARP4, NBR1, ABCF2-H2BK1, OMA1, ACADM, ATP13A3,
PTPN9, TXN, GPR160, TMBIM4, UBL5, RGS3, SMIM11, NHEJ1, LTA4H, GNPTAB, TCEA3, IFITM1, XBP1, LYRM1, METTL5, MRPS26, GZMH, PAPSS1, PSENEN, AKR7A3, DEFA5, OCEL1, CMSS1, AKR7A2, PA2G4,
NTPCR, CXXC5, UGCG, ZNF585A, ISG20, TOMM5, CDIP1, CBFB, CYBA, ZNF664, GLIPR2, USP41P, MICOS13, CD74, NPC2, ZFTRAF1, GBP2, HAUS1, PARK7, PDCD2, ACTR3, VKORC1, ALG3, AGFG1, PLAC8,
UNC45A, DBI, STOML2, SNAP23, SPN, PSME2, MSN, PPIA, OSTC, EIF2S3, QDPR, COG4, SPATS2L, PCID2, TRIM14, CPNE3, HMG20B, TRAPPC6A, LMAN2, ASCC1, COPS9, PSME1, GBP1, OSGEP, BOLA3,
NDUFB5, EAF2, HERC4, TMX2, RER1, ARFRP1, HTATIP2, THYN1, MTLN, SLC25A20, DIAPH1, FAM162A, JAML, TLN1, MRPL52, COX16, CX3CR1, IMPDH2, B3GALT6, FLII, PIGK, TPP1, ATP5PD, IL2RA, PARP12,
LMBR1, PTPRF, NDUFA11, SEM1, RPUSD3, STIP1, VRK3, TCL1A, EIF2S3B, DENND2D, USB1, TRIM44, THOC7, AP1S2, IL2RG, MRPS11, DBNL, SETD3, SRP9, PUM2, ALDH9A1, BCL2L1, HADH, EIF4EBP3, HM13,
DPP3, LCK, LZIC, CREB3, CASP6, POLR2H, CRELD1, IARS1, MGST3, MRPL16, LYRM4, PDS5A, SEPTIN2, PRKAR1B, ERAP1, CNPY2, IER3IP1, MATK, ACOT8, PPP1CA, RPS21, CFAP298, TRIM69, CASP4, SF3A3,
GNS, PRCP, NIPSNAP1, AP2S1, ZCRB1, TOR1A, POP5, ILK, DPP4, SNRPD3, COMMD3, DCTN2, SCAP, CD53, OSTM1, DERPC, SMIM29, UPP1, SCOC, TXNDC17, PYCR2, LGALS3BP, SAMD9L, CD48, VASP,
EXOSC10, FOS, PSMD9, GET3, TRAT1, RPAP3, RFXANK, KRCC1, OXCT1, MAD1L1, IPO8, NUCB2, MACROH2A1, SIRPB1, RAB11A, ATP5MC2, NASP, ECHDC1, LGALS9C, CAPN1, LRRC41, PNKD, UQCR11
